SLC30A7 (Homo sapiens): relations recorded in MSigDB transcription factor motif sets

SLC30A7 has its expression controlled by ELF2; ELK1; ETS1; ETS2; ETV4; ETV7; FOXN1; GABPA; GABPB2; LEF1; SP1; STAT5B.